# negative regulation of cell adhesion (GO:0007162)

Organism: Mus musculus
Source: miEAA, GO Annotations indirect mature

microRNAs (146):
mmu-let-7b-5p, mmu-miR-101a-3p, mmu-miR-103-3p, mmu-miR-10a-5p, mmu-miR-10b-5p, mmu-miR-1187, mmu-miR-1192, mmu-miR-1195, mmu-miR-1197-3p, mmu-miR-1198-5p, mmu-miR-1199-5p, mmu-miR-124-3p, mmu-miR-129-1-3p, mmu-miR-129-2-3p, mmu-miR-136-5p, mmu-miR-139-3p, mmu-miR-139-5p, mmu-miR-141-3p, mmu-miR-149-5p, mmu-miR-15a-5p, mmu-miR-17-5p, mmu-miR-181a-5p, mmu-miR-185-5p, mmu-miR-1894-5p, mmu-miR-190a-5p,
mmu-miR-1929-5p, mmu-miR-194-5p, mmu-miR-195a-5p, mmu-miR-1969, mmu-miR-19a-3p, mmu-miR-19b-3p, mmu-miR-1a-3p, mmu-miR-1b-5p, mmu-miR-200a-3p, mmu-miR-200b-3p, mmu-miR-200c-3p, mmu-miR-204-5p, mmu-miR-208a-5p, mmu-miR-22-3p, mmu-miR-223-3p, mmu-miR-24-3p, mmu-miR-26a-5p, mmu-miR-27a-3p, mmu-miR-27b-3p, mmu-miR-2861, mmu-miR-290a-5p, mmu-miR-292a-5p, mmu-miR-297a-5p, mmu-miR-297b-3p, mmu-miR-298-5p,
mmu-miR-301b-3p, mmu-miR-3065-5p, mmu-miR-3069-3p, mmu-miR-3071-5p, mmu-miR-3076-5p, mmu-miR-3079-5p, mmu-miR-3082-5p, mmu-miR-3086-3p, mmu-miR-3089-3p, mmu-miR-3089-5p, mmu-miR-3091-3p, mmu-miR-3093-3p, mmu-miR-3095-3p, mmu-miR-3095-5p, mmu-miR-30e-5p, mmu-miR-324-3p, mmu-miR-329-3p, mmu-miR-335-5p, mmu-miR-339-5p, mmu-miR-340-5p, mmu-miR-344d-3p, mmu-miR-344e-3p, mmu-miR-3473a, mmu-miR-3473c, mmu-miR-3474,
mmu-miR-34b-5p, mmu-miR-362-3p, mmu-miR-369-3p, mmu-miR-374b-5p, mmu-miR-381-3p, mmu-miR-3967, mmu-miR-3971, mmu-miR-410-3p, mmu-miR-425-5p, mmu-miR-429-3p, mmu-miR-466a-3p, mmu-miR-466a-5p, mmu-miR-466b-3p, mmu-miR-466c-3p, mmu-miR-466d-3p, mmu-miR-466d-5p, mmu-miR-466e-3p, mmu-miR-466e-5p, mmu-miR-466f-3p, mmu-miR-466h-3p, mmu-miR-466h-5p, mmu-miR-466i-3p, mmu-miR-466i-5p, mmu-miR-466j, mmu-miR-466k,
mmu-miR-466l-3p, mmu-miR-466l-5p, mmu-miR-466m-3p, mmu-miR-466m-5p, mmu-miR-466n-5p, mmu-miR-466o-3p, mmu-miR-466p-3p, mmu-miR-466p-5p, mmu-miR-467g, mmu-miR-495-3p, mmu-miR-509-5p, mmu-miR-5098, mmu-miR-511-3p, mmu-miR-511-5p, mmu-miR-5121, mmu-miR-5135, mmu-miR-532-3p, mmu-miR-532-5p, mmu-miR-539-3p, mmu-miR-541-5p, mmu-miR-665-3p, mmu-miR-669a-3-3p, mmu-miR-669a-3p, mmu-miR-669f-3p, mmu-miR-669m-5p,
mmu-miR-669o-3p, mmu-miR-672-5p, mmu-miR-673-3p, mmu-miR-673-5p, mmu-miR-675-3p, mmu-miR-692, mmu-miR-694, mmu-miR-706, mmu-miR-709, mmu-miR-743a-3p, mmu-miR-743b-3p, mmu-miR-758-3p, mmu-miR-759, mmu-miR-7b-5p, mmu-miR-804, mmu-miR-872-5p, mmu-miR-873a-5p, mmu-miR-877-5p, mmu-miR-880-3p, mmu-miR-882, mmu-miR-9-5p
